Organism: Danio rerio
Source: Gene Ontology annotations
Aspect: cellular component
Evidence codes: IBA biological aspect of ancestor; IEA electronic annotation; ISS sequence or structural similarity

Genes annotated directly (2):
- insyn1 (inhibitory synaptic factor 1): is active in, IBA | located in, ISS; IEA
- als2a (alsin Rho guanine nucleotide exchange factor ALS2 a): located in, ISS

Genes annotated directly: is active in, IBA (41):
add1, add2, add3b, adgrb1a, arhgap32a, arhgap32b, arhgap33, arhgap44a, bcr, camk1a, camk2b1, camk2b2, camk2d1, camk2d2, camk2g1, dnajc6, eef2k, erbin, insyn2aa, insyn2ab, kalrna, kalrnb, neurl1ab, nos1, ppp1r9a,
ppp1r9ala, ppp1r9alb, ppp1r9ba, prickle1b, rtn1b, rtn2a, rtn3, samd14, scrib, sh2d5, shisa7a, shisa7b, shisa9a, shisa9b, sigmar1, tmem108

Genes annotated directly: located in, IEA (29):
gper1, shank3a, nptna, ube3b, dlgap1a, iqsec3b, dtnbp1a, dnm3a, dbnlb, shank2a, si:dkey-206f10.1, grin3a, dnm1b, arhgef9a, arhgef9b, ptprda, ptena, homer1b, homer2, gphnb, shank1, ptenb, iqsec3a, nsmfb, inpp4aa,
gphna, si:ch211-132f19.7, klhl17, inpp4ab

Genes annotated directly: located in, ISS; IEA (5):
cpeb4a, dlg2, dlg4b, srgap2, zdhhc2

Genes annotated directly: is active in, IBA | located in, IEA (4):
- lrrc7 (leucine rich repeat containing 7)
- neurl1aa (neuralized E3 ubiquitin protein ligase 1Aa)
- shank2b (SH3 and multiple ankyrin repeat domains 2b)
- shank3b (SH3 and multiple ankyrin repeat domains 3b)

Further genes annotated to more specific terms (59):
abhd17aa abhd17ab abhd17c adam22 cacna1c cacng2b cacng3b cacng4b cacng5a cacng7a cacng8a cacng8b clstn1 clstn2a clstn2b clstn3 dagla dlg1a dlg1b elfn1a elfn1b elfn2a gria2a gria3b grid1a
grid1b grid2 grik1a grik1b grik2 grik3 grik4 grik5 grik6 grin1a grin1b grin2aa grin2bb grin2ca grin3ba grin3bb grm1a grm1b lrrc4.1 lrrc4.2 lrrc4ba lrrc4bb lrrc4cb neto1l neto2a
neto2b plppr4a prr7 si:ch211-251b21.1 si:ch211-264f5.8 slitrk1 slitrk3b sorcs2 tanc1a

GO term: postsynaptic density
An electron dense network of proteins within and adjacent to the postsynaptic membrane of an asymmetric, neuron-neuron synapse. Its major components include neurotransmitter receptors and the proteins that spatially and functionally organize them such as anchoring and scaffolding molecules, signaling enzymes and cytoskeletal components.
Identifier: GO:0014069
Synonyms: neuronal postsynaptic density; post synaptic density; post-synaptic density
Parent terms: is a postsynaptic specialization; part of asymmetric synapse
Child terms with annotated genes: postsynaptic density membrane (61); postsynaptic density, intracellular component (2)
